Structure: mandibular process mesenchyme
Species: Mus musculus
Database: Alliance of Genome Resources curated wild-type expression
Identifier: EMAPA:17357
Parent terms: is a oral region mesenchyme; part of mandibular process; part of facial prominence mesenchyme
Child terms with annotated genes: Meckel's cartilage pre-cartilage condensation (8)
Aspect: anatomical structure

Genes expressed here (99):
- Cyp26a1 (cytochrome P450, family 26, subfamily a, polypeptide 1): (TS20, RNA in situ) PMID:10354487
- Gja1 (gap junction protein, alpha 1): (TS20, immunohistochemistry) PMID:18946008; (TS19, immunohistochemistry) PMID:18946008
- Pitx1 (paired-like homeodomain transcription factor 1): (TS19, RNA in situ) PMID:9226452; (TS19, RNA in situ) PMID:9736723; 1 more
- Lhx6 (LIM homeobox protein 6): (TS19, RNA in situ) PMID:9834185
- Sfrp2 (secreted frizzled-related protein 2): (TS19, RNA in situ) PMID:10415363; (TS19, RNA in situ) PMID:9739103
- Traf4 (TNF receptor associated factor 4): (TS20, RNA in situ) PMID:12711536
- Neo1 (neogenin): (TS20, RNA in situ) PMID:12889066; (TS19, RNA in situ) PMID:12889066
- Ccn2 (cellular communication network factor 2): (TS20, RNA in situ) PMID:15305294
- Maob (monoamine oxidase B): (TS19, RNA in situ) PMID:12900932
- Fn1 (fibronectin 1): (TS20, RNA in situ) PMID:15305294
- Foxd3 (forkhead box D3): (TS19, RNA in situ) PMID:15366017
- Dmp1 (dentin matrix protein 1): (TS20, immunohistochemistry) PMID:25978185
- Cldn5 (claudin 5): (TS20, RNA in situ) PMID:17075866
- Osr2 (odd-skipped related 2): (TS20, RNA in situ) PMID:11520675
- Mta1 (metastasis associated 1): (TS19, RT-PCR) PMID:33013468; (TS20, RT-PCR) PMID:33013468
- Flnb (filamin, beta): (TS19, RNA in situ) PMID:33013468
- Dkk3 (dickkopf WNT signaling pathway inhibitor 3): (TS20, RNA in situ) PMID:15759274
- Hsp90aa1 (heat shock protein 90, alpha (cytosolic), class A member 1): (TS20, RNA in situ) PMID:12495215
- Zeb1 (zinc finger E-box binding homeobox 1): (TS20, immunohistochemistry) PMID:33419386
- Tbx22 (T-box 22): (TS20, RNA in situ) PMID:12412015
- Dact1 (dishevelled-binding antagonist of beta-catenin 1): (TS19, RNA in situ) PMID:20170752
- Bcl11a (BCL11 transcription factor A): (TS20, RNA in situ) PMID:15465497
- Tor1aip2 (torsin A interacting protein 2): (TS20, RNA in situ) PMID:20623326
- Dlx3 (distal-less homeobox 3): (TS20, RNA in situ) PMID:7893603
- Mmp14 (matrix metallopeptidase 14 (membrane-inserted)): (TS20, RNA in situ) PMID:9325265
- Gli1 (GLI-Kruppel family member GLI1): (TS21, RNA in situ) PMID:36495293
- Msx1 (msh homeobox 1): (TS20, RNA in situ) PMID:1680043; (TS20, RNA in situ) PMID:8101167; 3 more
- Lgr5 (leucine rich repeat containing G protein coupled receptor 5): (TS19, RNA in situ) PMID:9920770
- Prrx1 (paired related homeobox 1): (TS20, immunohistochemistry) PMID:11747080
- Mdk (midkine): (TS19, immunohistochemistry) PMID:7698992; (TS19, RNA in situ) PMID:7698992
- Msx2 (msh homeobox 2): (TS20, RNA in situ) PMID:1358591
- Sox9 (SRY (sex determining region Y)-box 9): (TS20, RNA in situ) PMID:15305294
- Barx1 (BarH-like homeobox 1): (TS19, RNA in situ) PMID:9707326
- Hgf (hepatocyte growth factor): (TS20, immunohistochemistry) PMID:14517989
- Bmp4 (bone morphogenetic protein 4): (TS20, RNA in situ) PMID:10633853; (TS20, RNA in situ) PMID:7577436; 5 more
- Ift88 (intraflagellar transport 88): (TS20, immunohistochemistry) PMID:25807483
- Fgf3 (fibroblast growth factor 3): (TS20, RNA in situ) PMID:9753686
- Lhx8 (LIM homeobox protein 8): (TS19, RNA in situ) PMID:9834185
- Id2 (inhibitor of DNA binding 2): (TS20, RNA in situ) PMID:7637581
- Lmo4 (LIM domain only 4): (TS19, RNA in situ) PMID:9736723
- Pomc (pro-opiomelanocortin-alpha): (TS20, RNA in situ) PMID:29316344
- Tbx5 (T-box 5): (TS20, RNA in situ) PMID:8853987
- Slain2 (SLAIN motif family, member 2): (TS19, RT-PCR) PMID:33013468; (TS20, RT-PCR) PMID:33013468
- Tbx2 (T-box 2): (TS19, RNA in situ) PMID:8853987
- Sorbs1 (sorbin and SH3 domain containing 1): (TS20, RT-PCR) PMID:33013468; (TS19, RT-PCR) PMID:33013468
- Inhba (inhibin beta-A): (TS20, RNA in situ) PMID:11714685
- Sp7 (Sp7 transcription factor 7): (TS20, RNA in situ) PMID:19783797
- Bcl11b (B cell leukemia/lymphoma 11B): (TS20, RNA in situ) PMID:15465497; (TS19, immunohistochemistry) PMID:22629441
- Reln (reelin): (TS20, RNA in situ) PMID:9337136
- Dact3 (dishevelled-binding antagonist of beta-catenin 3): (TS19, RNA in situ) PMID:20170752
- Gpc6 (glypican 6): (TS19, RNA in situ) PMID:10480909
- Plod2 (procollagen lysine, 2-oxoglutarate 5-dioxygenase 2): (TS19, RT-PCR) PMID:33013468; (TS20, RT-PCR) PMID:33013468
- Rab23 (RAB23, member RAS oncogene family): (TS19, RNA in situ) PMID:15721142
- Axin2 (axin 2): (TS19, knock-in reporter) PMID:19653310
- Scx (scleraxis scleraxis bHLH transcription factor): (TS20, RNA in situ) PMID:19198652
- Dkk1 (dickkopf WNT signaling pathway inhibitor 1): (TS20, RNA in situ) PMID:16195809; (TS20, RNA in situ) PMID:20144607; 1 more
- Ntn3 (netrin 3): (TS20, RNA in situ) PMID:12889066; (TS19, RNA in situ) PMID:12889066
- Myog (myogenin): (TS20, RNA in situ) PMID:8405673
- Nkx3-2 (NK3 homeobox 2): (TS20, RNA in situ) PMID:14973294
- Spry4 (sprouty RTK signaling antagonist 4): (TS19, RNA in situ) PMID:10330503
- Hspa8 (heat shock protein family A (Hsp70) member 8): (TS20, RNA in situ) PMID:12495215
- Flrt3 (fibronectin leucine rich transmembrane protein 3): (TS19, RNA in situ) PMID:19635589
- Tulp3 (TUB like protein 3): (TS19, RNA in situ) PMID:36971348; (TS19, western) PMID:36971348
- Lrrfip2 (leucine rich repeat (in FLII) interacting protein 2): (TS19, RT-PCR) PMID:33013468; (TS20, RT-PCR) PMID:33013468
- Tbx4 (T-box 4): (TS20, RNA in situ) PMID:8853987
- Alcam (activated leukocyte cell adhesion molecule): (TS20, RNA in situ) PMID:12799069
- Dipk2a (divergent protein kinase domain 2A): (TS20, RNA in situ) PMID:18651652
- Ihh (Indian hedgehog): (TS20, RNA in situ) PMID:8937649
- Sema3a (sema domain, immunoglobulin domain (Ig), short basic domain, secreted, (semaphorin) 3A): (TS19, RNA in situ) PMID:21793640
- Frem1 (Fras1 related extracellular matrix protein 1): (TS21, RNA in situ) PMID:36495293
- Timp2 (tissue inhibitor of metalloproteinase 2): (TS20, RNA in situ) PMID:9325265
- Pgk1 (phosphoglycerate kinase 1): (TS20, RNA in situ) PMID:18228199
- Pax3 (paired box 3): (TS19, RNA in situ) PMID:9736723
- Dmd (dystrophin, muscular dystrophy): (TS20, RNA in situ) PMID:7987307
- Syne2 (spectrin repeat containing, nuclear envelope 2): (TS19, RT-PCR) PMID:33013468
- Gas1 (growth arrest specific 1): (TS19, RNA in situ) PMID:15151988
- Exoc1 (exocyst complex component 1): (TS19, RT-PCR) PMID:33013468
- Wnt5a (WNT family member 5A): (TS21, RNA in situ) PMID:19608221; (TS19, RNA in situ) PMID:10415363
- Tmsb10 (thymosin beta 10): (TS20, RNA in situ) PMID:24623079
- Satb2 (special AT-rich sequence binding protein 2): (TS19, RNA in situ) PMID:21089028
- Postn (periostin, osteoblast specific factor): (TS20, RT-PCR) PMID:33013468
- Pax9 (paired box 9): (TS19, RNA in situ) PMID:9244299
- Shox2 (SHOX homeobox 2): (TS20, RNA in situ) PMID:9466998
- Vcl (vinculin): (TS19, western) PMID:36971348
- Frzb (frizzled-related protein): (TS20, RNA in situ) PMID:9671940; (TS20, RNA in situ) PMID:30256452
- Runx2 (runt related transcription factor 2): (TS20, RNA in situ) PMID:19783797; (TS20, immunohistochemistry) PMID:33419386
- Btrc (beta-transducin repeat containing protein): (TS19, RNA in situ) PMID:15721142
- Smo (smoothened, frizzled class receptor): (TS20, RNA in situ) PMID:21859383
- Bmp7 (bone morphogenetic protein 7): (TS19, RNA in situ) PMID:23891934; (TS20, RNA in situ) PMID:7605753; 1 more
- Rab3il1 (RAB3A interacting protein (rabin3)-like 1): (TS19, western) PMID:36971348; (TS19, RNA in situ) PMID:36971348
- Foxp1 (forkhead box P1): (TS19, RNA in situ) PMID:26969076
- Dnaja1 (DnaJ heat shock protein family (Hsp40) member A1): (TS20, RNA in situ) PMID:12495215
- Id1 (inhibitor of DNA binding 1, HLH protein): (TS20, RNA in situ) PMID:7637581
- Col3a1 (collagen, type III, alpha 1): (TS20, RNA in situ) PMID:8785585
- Numa1 (nuclear mitotic apparatus protein 1): (TS20, RT-PCR) PMID:33013468; (TS19, RT-PCR) PMID:33013468
- Efna5 (ephrin A5): (TS20, RNA in situ) PMID:10781950
- Pkp3 (plakophilin 3): (TS19, western) PMID:36971348
- Tgfb1 (transforming growth factor, beta 1): (TS20, RNA in situ) PMID:15305294
- P3h3 (prolyl 3-hydroxylase 3): (TS20, RNA in situ) PMID:18798549

Further genes annotated to more specific terms (4):
Foxc2, Bmp2, Tgfbr2, Nog
